Organism: Homo sapiens
Source: ChEA3, ENCODE ChIP-seq library
Content: genes bound by the factor in one ENCODE ChIP-seq experiment

Putative targets (271):
ACAD11, ACOT9, ACTA1, AIFM2, ALCAM, ALG10B, ALKBH1, ALKBH3, ANKRD30BL, ANXA2, AP3S2, ARHGAP1, ATXN7L2, BANF1, BASP1, BASP1-AS1, BCAN, BCL9, BMS1, BRF2, BRWD3, BST2, CCDC97, CD70, CD99P1,
CDK5RAP1, CENPP, CHD2, CHN2, COMMD2, COPS2, COPS7B, COX16, CSNK1D, CSTF2T, CXXC4, DCAF10, DDX39B, DHX33, DMAP1, DOK2, DSTYK, DUS1L, EFCAB7, EIF1AD, EIF3F, EIF4G3, ELAPOR1, EMG1, FAIM,
FANK1, FGF7, FLI1, FOXS1, FRA10AC1, FZD1, G0S2, GALK2, GBA1, GBP1, GBP3, GFM2, GIN1, GIPR, GLIPR1, GMFB, GOLM2, GPBP1L1, GRIA3, GSTCD, GTF3C3, H2AZ2, HAR1A, HAR1B, HDAC8,
HIRA, HMGA2, HNRNPA1L2, HYCC2, IGFBP4, IGHMBP2, INTS12, INTS5, IPO4, ISY1, ISY1-RAB43, ITGB3BP, JMJD4, JPX, KBTBD4, KCNJ5, KCNN3, KCTD10, KIAA0586, KIF18A, KLHDC9, KLHL20, KLK10, KMT2A, LAS1L,
LCK, LINC00426, LSG1, MAN2C1, MAP3K8, MBTPS2, MDGA1, MED22, MEIS2, MEIS3, METTL15, MIR4273, MIR4493, MIR663B, MITD1, MLEC, MLLT10P1, MNAT1, MRPL1, MRPL13, MRPL16, MRPL21, MRPL3, MRPL30, MRPL40,
MRPL44, MRPL48, MRPS31, MTBP, NAPSA, NDUFB3, NDUFC2, NDUFC2-KCTD14, NDUFS3, NDUFS7, NME1, NME1-NME2, NOL12, NOL8, NOSIP, NPAS3, NR1H2, NR2F1, NR2F1-AS1, NSA2, NSD2, NSL1, NTRK1, NUF2, NUP107,
OSBPL3, PARP15, PAXBP1, PCNA-AS1, PEX13, PFKM, PHB2, PHF21A, PIH1D2, PRRG2, PSD4, PUM1, PUS10, RBBP5, RDH10, REXO4, RFX3, RGS5, RMST, RPL11, RPL17, RPL23, RPL24, RPL26, RPL27,
RPL29, RPL3, RPL32, RPL34, RPL35, RPL35A, RPL36, RPL37, RPL38, RPL41, RPL5, RPL6, RPL7, RPL7A, RPL7L1, RPS14, RPS3, RPS3A, RPS7, RTEL1, RTEL1-TNFRSF6B, SEC22B, SEMA3A, SENP1, SF3A3,
SH2D2A, SHOX2, SLC4A1AP, SLIRP, SLITRK3, SMG7, SMG7-AS1, SMG8, SNAP47, SNORA21, SNORA7A, SNORD15A, SNORD24, SNORD36A, SNORD36B, SNORD43, SNORD58A, SNORD58B, SNRNP27, SNRPB, SNX16, SP140, SPAG8, SPRED1, SSBP1,
SSBP3, STX16, STX16-NPEPL1, STX6, SUPT7L, SYNPO2, TACO1, TARS2, TATDN3, TEFM, THSD1P1, TIMM9, TMEM101, TMEM242, TMEM255A, TMEM41A, TMEM69, TMX4, TNPO3, TOP3B, TOR1AIP1, TPI1P2, TSLIG3B, TUT1, TXN2,
TYW5, UBE3B, USP30, VPS13B, VPS25, VTI1A, WDR24, WDR36, WDR83OS, ZC3H10, ZDHHC6, ZMPSTE24, ZMYM3, ZNF165, ZNF408, ZNF462, ZNF595, ZNF718, ZNF799, ZNF827, ZNF837

Experiment (factor, cell type, genome): ZZZ3 GM12878 HG19
